Relations of Homo sapiens ACVR2B in MSigDB transcription factor motif sets, through Pathway Commons

ACVR2B has its expression controlled by BPTF; GTF3A; LEF1; MYC; PAX4; SP1; TCF3.